ADAMTS13 (Homo sapiens): relations recorded in MSigDB transcription factor motif sets

ADAMTS13 has its expression controlled by FOXD1; FOXF2; SP1; VSX1.